# DDX50

Organism: Homo sapiens
Source: miEAA, miRTarBase mature

microRNAs (6):
hsa-miR-124-3p, hsa-miR-30a-5p, hsa-miR-1-3p, hsa-miR-192-5p, hsa-miR-125b-5p, hsa-miR-215-5p
